malate transmembrane transport
Mus musculus, Gene Ontology annotations

A process in which a malate ion is transported across a membrane.

Identifier: GO:0071423
Synonyms: malate membrane transport; transmembrane malate transport
Parent terms: is a malate transport; is a carboxylic acid transmembrane transport
Aspect: biological process
Evidence codes: IBA biological aspect of ancestor; IEA electronic annotation

Genes annotated directly (3):
- Slc25a10 (solute carrier family 25 (mitochondrial carrier, dicarboxylate transporter), member 10): involved in, IBA
- Slc25a11 (solute carrier family 25 (mitochondrial carrier oxoglutarate carrier), member 11): involved in, IEA
- Ucp2 (uncoupling protein 2 (mitochondrial, proton carrier)): involved in, IEA
